intracellularly calcium-gated chloride channel activity
Caenorhabditis elegans, Gene Ontology annotations

Enables the transmembrane transfer of chloride by a channel that opens in response to stimulus by a calcium ion or ions. Transport by a channel involves catalysis of facilitated diffusion of a solute (by an energy-independent process) involving passage through a transmembrane aqueous pore or channel, without evidence for a carrier-mediated mechanism.

Identifier: GO:0005229
Synonyms: intracellular calcium activated chloride channel activity
Parent terms: is a chloride channel activity; is a ligand-gated monoatomic anion channel activity; is a intracellularly calcium-gated channel activity
Aspect: molecular function
Evidence codes: IBA biological aspect of ancestor; ISS sequence or structural similarity

Genes annotated directly (2):
- best-1 (Bestrophin homolog 1): enables, ISS
- ttyh-1 (Protein tweety homolog 1): enables, IBA
